# increased cardiomyocyte apoptosis

Organism: Mus musculus (genes given as human orthologs)
Source: Harmonizome dataset MPO Gene-Phenotype Associations
Set type: phenotype
Association: gene-phenotype associations from phenotyping studies of knockout mice
Measurement: association by various assays depending on phenotype

increase in the number of cardiac muscle cells undergoing programmed cell death (Mammalian Phenotype Ontology, MP_0003222)

Genes (32):
ACTC1, ADM, AIFM1, BAG3, CALCRL, CALR, CASP3, CASP8, CHD7, CXADR, FGF2, HDAC2, HMOX1, INPP5F, IVNS1ABP, KIFAP3, MAP3K1, MAPK1, MAPK8, NOL3, RASA1, SIRT7, SLC8A1, SOD2, SOS1,
STAT1, TCAP, TERC, TRIM54, UBE4B, XIRP2, YWHAQ

Link: http://www.informatics.jax.org/searches/Phat.cgi?id=MP:0003222
